Organism: Mus musculus
Source: TFLink, small-scale evidence

Targets (1):
- Mtor (mechanistic target of rapamycin kinase): inferred by curator [TRRUST]; PMID 29087512, 22197309

Transcription factor: Eya2 (EYA transcriptional coactivator and phosphatase 2)
